Moderate global developmental delay
Homo sapiens, Human Phenotype Ontology gene annotations

A moderate delay in the achievement of motor or mental milestones in the domains of development of a child.

Identifier: HP:0011343
Synonyms: Global developmental delay, moderate
Parent terms: is a Global developmental delay

Genes with this phenotype in their diseases (42):
- ADNP (activity dependent neuroprotector homeobox): Helsmoortel-Van der Aa syndrome (ORPHA:404448, frequent)
- AIFM1 (apoptosis inducing factor mitochondria associated 1): Severe X-linked mitochondrial encephalomyopathy (ORPHA:238329, very frequent)
- CDKL5 (cyclin dependent kinase like 5): CDKL5-deficiency disorder (ORPHA:505652, frequent)
- DHRS3 (dehydrogenase/reductase 3): craniosynostosis-scoliosis syndrome (OMIM:621499, 4/8)
- DLK1 (delta like non-canonical Notch ligand 1): Kagami-Ogata syndrome due to paternal uniparental disomy of chromosome 14 (ORPHA:96334, occasional)
- ELFN1 (extracellular leucine rich repeat and fibronectin type III domain containing 1): Dursun-Ozgul neurodevelopmental syndrome (OMIM:621344, 4/4)
- HAL (histidine ammonia-lyase): Histidinemia (ORPHA:2157, very rare)
- HSD17B10 (hydroxysteroid 17-beta dehydrogenase 10): HSD10 disease, infantile type (ORPHA:391428, frequent)
- IRX5 (iroquois homeobox 5): craniofacial dysplasia - osteopenia syndrome (OMIM:611174, 4/4)
- KCNK3 (potassium two pore domain channel subfamily K member 3): developmental delay with sleep apnea (OMIM:621402, 2/8)
- KDM2B (lysine demethylase 2B): neurodevelopmental disorder with congenital cardiac defects and variable renal and ocular abnormalities (OMIM:621474, 3/7)
- KDM5B (lysine demethylase 5B): intellectual developmental disorder, autosomal recessive 65 (OMIM:618109, 2/3)
- LRRC7 (leucine rich repeat containing 7): autosomal dominant intellectual developmental disorder 77 (OMIM:621415, 4/4)
- MAB21L1 (mab-21 like 1): Cerebello-oculo-facio-genital syndrome (ORPHA:495875, frequent)
- MADD (MAP kinase activating death domain): neurodevelopmental disorder with dysmorphic facies, impaired speech, and hypotonia (OMIM:619005, 2/9)
- MEG3 (maternally expressed 3): Kagami-Ogata syndrome due to paternal uniparental disomy of chromosome 14 (ORPHA:96334, occasional)
- NCAPD3 (non-SMC condensin II complex subunit D3): microcephaly 22, primary, autosomal recessive (OMIM:617984, 1/2)
- NF1 (neurofibromin 1): Watson syndrome (OMIM:193520, 2/3)
- PGM3 (phosphoglucomutase 3): PGM3-CDG (ORPHA:443811, frequent)
- PHGDH (phosphoglycerate dehydrogenase): 3-phosphoglycerate dehydrogenase deficiency, infantile/juvenile form (ORPHA:79351, occasional)
- PLP1 (proteolipid protein 1): Pelizaeus-Merzbacher disease in female carriers (ORPHA:280229, occasional)
- PPP2R5C (protein phosphatase 2 regulatory subunit B'gamma): Houge-Janssens syndrome 4 (OMIM:621185, 4/8)
- PSMC3 (proteasome 26S subunit, ATPase 3): deafness, cataract, impaired intellectual development, and polyneuropathy (OMIM:619354, 1/3)
- RNU4-2 (RNA, U4 small nuclear 2): neurodevelopmental disorder with hypotonia, brain anomalies, distinctive facies, and absent language (OMIM:620851, 10/45)
- RNU5B-1 (RNA, U5B small nuclear 1): neurodevelopmental disorder with seizures and joint laxity (OMIM:621302, 2/10)
- RPS6KC1 (ribosomal protein S6 kinase C1): neurodevelopmental disorder with spasticity, thin corpus callosum, and decreased brain white matter (OMIM:621460, 5/11)
- RTL1 (retrotransposon Gag like 1): Kagami-Ogata syndrome due to paternal uniparental disomy of chromosome 14 (ORPHA:96334, occasional)
- SDHA (succinate dehydrogenase complex flavoprotein subunit A): Isolated succinate-CoQ reductase deficiency (ORPHA:3208, occasional)
- SDHAF1 (succinate dehydrogenase complex assembly factor 1): Isolated succinate-CoQ reductase deficiency (ORPHA:3208, occasional)
- SDHB (succinate dehydrogenase complex iron sulfur subunit B): Isolated succinate-CoQ reductase deficiency (ORPHA:3208, occasional)
- SDHD (succinate dehydrogenase complex subunit D): Isolated succinate-CoQ reductase deficiency (ORPHA:3208, occasional)
- SOX9 (SRY-box transcription factor 9): campomelic dysplasia (OMIM:114290, 1/5)
- TANGO2 (transport and golgi organization 2 homolog): Recurrent metabolic encephalomyopathic crises-rhabdomyolysis-cardiac arrhythmia-intellectual disability syndrome (ORPHA:480864, frequent)
- TBX4 (T-box transcription factor 4): 17q23.1q23.2 microdeletion syndrome (ORPHA:261279, very frequent)
- TCP1 (t-complex 1): intellectual developmental disorder with polymicrogyria and seizures (OMIM:621021, 1/1)
- TET2 (tet methylcytosine dioxygenase 2): immunodeficiency 75 (OMIM:619126, 3/3)
- TMEM63B (transmembrane protein 63B): developmental and epileptic encephalopathy 118 (OMIM:621250, 2/2)
- TMEM70 (transmembrane protein 70): TMEM70-related mitochondrial encephalo-cardio-myopathy (ORPHA:1194, very frequent)
- TPP2 (tripeptidyl peptidase 2): Autoimmune hemolytic anemia-autoimmune thrombocytopenia-primary immunodeficiency syndrome due to TPP2 deficiency (ORPHA:444463, very frequent)
- TRA2B (transformer 2 beta homolog): Ramond-Elliott neurodevelopmental syndrome (OMIM:621421, 3/3)
- UGGT1 (UDP-glucose glycoprotein glucosyltransferase 1): Congenital disorder of glycosylation, type IICC (OMIM:621381, 2/2)
- YWHAZ (tyrosine 3-monooxygenase/tryptophan 5-monooxygenase activation protein zeta): Popov-Chang syndrome (OMIM:618428, 1/1)
